# juvenile glaucoma

Organism: Caenorhabditis elegans
Source: Alliance of Genome Resources disease annotations
Evidence codes: IEA electronic annotation

A primary open angle glaucoma early age of onset, rapidly progressive with more severely elevated and fluctuating intraocular pressures.

Associated genes (2):
- vab-3 (Paired box protein 6 homolog): implicated via orthology, IEA based on Pax6 (Mmu)
- cof-2 (Olfactomedin-like domain-containing protein): implicated via orthology, IEA based on MYOC (Hsa)

Identifier: DOID:1068
Synonyms: Glaucoma 1, Open Angle, A; glaucoma of childhood; GLC1A; MYOC-RELATED CONDITION
Parent terms: is a autosomal dominant disease; is a primary open angle glaucoma
